eye photoreceptor cell development
Canis lupus familiaris, Gene Ontology annotations

Development of a photoreceptor, a sensory cell in the eye that reacts to the presence of light. They usually contain a pigment that undergoes a chemical change when light is absorbed, thus stimulating a nerve.

Identifier: GO:0042462
Parent terms: is a photoreceptor cell development; part of eye photoreceptor cell differentiation
Child terms with annotated genes: retinal rod cell development (5); retinal cone cell development (4)
Aspect: biological process
Evidence codes: IBA biological aspect of ancestor; IEA electronic annotation; ISS sequence or structural similarity

Genes annotated directly (5):
- DZANK1 (double zinc ribbon and ankyrin repeat domains 1): involved in, IEA
- POC5 (POC5 centriolar protein): involved in, IEA
- RDH13 (retinol dehydrogenase 13): involved in, IBA
- RPGR (retinitis pigmentosa GTPase regulator): involved in, ISS
- TH (tyrosine hydroxylase): involved in, IEA

Further genes annotated to more specific terms (8):
CRB2 NRL RP1 RPGRIP1 RPGRIP1L SAMD7 THY1 USH1C
